Organism: Homo sapiens
Source: miEAA, GO Annotations indirect mature

microRNAs (86):
hsa-miR-124-3p hsa-miR-6785-5p hsa-miR-3194-5p hsa-miR-4675 hsa-miR-18a-5p hsa-miR-26b-5p hsa-miR-4306 hsa-miR-192-5p hsa-miR-6776-5p hsa-miR-5193 hsa-miR-4802-3p hsa-miR-3934-5p hsa-miR-504-5p hsa-miR-3175 hsa-miR-495-3p hsa-miR-7111-5p hsa-miR-125a-3p hsa-miR-1304-5p hsa-miR-4530 hsa-miR-4701-3p hsa-miR-4644 hsa-miR-6791-3p hsa-miR-363-5p hsa-miR-6887-5p hsa-miR-6124
hsa-miR-149-3p hsa-miR-6741-5p hsa-miR-3154 hsa-miR-609 hsa-miR-4428 hsa-miR-1827 hsa-miR-30a-5p hsa-miR-6794-5p hsa-miR-8080 hsa-miR-942-3p hsa-miR-4292 hsa-miR-1293 hsa-miR-6870-5p hsa-miR-185-5p hsa-miR-335-5p hsa-miR-1-3p hsa-miR-6756-5p hsa-miR-5196-5p hsa-miR-4455 hsa-miR-6883-5p hsa-miR-133a-3p hsa-miR-4725-5p hsa-miR-1262 hsa-miR-3148 hsa-miR-4723-5p
hsa-miR-323a-5p hsa-miR-5688 hsa-miR-3065-5p hsa-miR-5685 hsa-miR-4728-5p hsa-miR-5698 hsa-miR-6873-5p hsa-miR-490-5p hsa-miR-6791-5p hsa-miR-7977 hsa-miR-764 hsa-miR-6736-5p hsa-miR-6745 hsa-miR-1281 hsa-miR-494-3p hsa-miR-9500 hsa-miR-6825-5p hsa-miR-6795-5p hsa-miR-4533 hsa-miR-4747-5p hsa-miR-4741 hsa-miR-8055 hsa-miR-7515 hsa-miR-6742-3p hsa-miR-4669
hsa-miR-4281 hsa-miR-4483 hsa-miR-6765-5p hsa-miR-6829-3p hsa-miR-6766-5p hsa-miR-6772-5p hsa-miR-4716-3p hsa-miR-4690-3p hsa-miR-215-5p hsa-miR-483-5p hsa-miR-4772-5p

microRNA set: neuromuscular process controlling posture (GO:0050884)
